# atrial cardiac muscle cell action potential

Organism: Gallus gallus
Source: Gene Ontology annotations
Aspect: biological process
Evidence codes: IEA electronic annotation

An action potential that occurs in an atrial cardiac muscle cell.

Genes annotated directly (3):
- ANK2 (ankyrin 2): involved in, IEA
- KCNE5 (potassium voltage-gated channel subfamily E regulatory subunit 5): involved in, IEA
- KCNQ1 (potassium voltage-gated channel subfamily Q member 1): involved in, IEA

Further genes annotated to more specific terms (3):
- CACNA1C (calcium voltage-gated channel subunit alpha1 C)
- CACNB2 (calcium voltage-gated channel auxiliary subunit beta 2)
- KCNJ5 (Potassium inwardly rectifying channel subfamily J member 5)

Identifier: GO:0086014
Parent terms: is a cardiac muscle cell action potential involved in contraction; part of atrial cardiac muscle cell to AV node cell signaling
Child terms with annotated genes: membrane depolarization during atrial cardiac muscle cell action potential (2); membrane repolarization during atrial cardiac muscle cell action potential (2)
